N-Methyl-4-chlorobenzenesulfonamide
Homo sapiens, Probes & Drugs

Targets (12):
- CA14 (carbonic anhydrase 14): biochemical pActivity 6.23
- CA6 (carbonic anhydrase 6): biochemical pActivity 6.23
- CA12 (carbonic anhydrase 12): biochemical pActivity 6.23
- CA9 (carbonic anhydrase 9): biochemical pActivity 6.23
- CA3 (carbonic anhydrase 3): biochemical pActivity 6.23
- CA5A (carbonic anhydrase 5A): biochemical pActivity 6.23
- CA13 (carbonic anhydrase 13): biochemical pActivity 6.23
- CA1 (carbonic anhydrase 1): biochemical pActivity 6.23
- CA2 (carbonic anhydrase 2): biochemical pActivity 6.23
- CA7 (carbonic anhydrase 7): biochemical pActivity 6.23
- CA4 (carbonic anhydrase 4): biochemical pActivity 6.23
- CA5B (carbonic anhydrase 5B): biochemical pActivity 6.23
